Organism: Homo sapiens
Source: ChEA3 tissue library, prostate
Content: genes co-expressed with the factor in samples of this tissue

Co-expressed genes (300):
SSTR3, DEFB123, TRPC5OS, MAGEB1, PRM2, DEFB119, PRM1, DPEP1, FATE1, SYCN, NR5A1, H2BC1, CST9L, PRND, OOSP2, H2AC1, NXF3, GATA4, TBX22, SERPINA5, PHF24, TKTL1, TMEM229A, EPPIN-WFDC6, BOD1L2,
RTL9, DCAF8L2, MMD2, TKTL2, HSD17B3, AKAP4, SNX33P1, CLEC12B, SMCP, APOA1, DDX4, KIAA1210, FAM236A, HDGFL1, SUSD3, DHH, SPATA8, DCAF12L1, ACTL7B, DMRT1, IRGC, H2BC2P, HSF5, ZNRF4, ACTL9,
WFDC6, H3-4, GATA5, ACE2, VSIG1, LLNLF-136C3.1, SUPT20HL2, TUBA3C, RNF17, TCEAL6, INHA, H4C6, TNP1, C16orf82, REEP1, ILDR2, CETN1, ACTRT2, MBNL3, H1-6, RNASE1, LAMC3, CHST3, CT47A1, PLXNC1,
UTF1, WT1, GDF10, SLC52A3, DCAF4L2, SOHLH1, MYO7A, SERPINF1, GLUD2, PASD1, MAGEB16, C18orf63, CCDC42, PTGDS, MRO, LUZP4, CT47A6, NDRG4, FBLN2, ANKRD7, WIPF3, CAND2, CHPF, CDH23, MAGEB3,
TCEAL5, KEL, ISYNA1, GPRC5B, ERBB4, PRPS2, ACTL7A, KCNH2, CHODL, NPTX2, ZNF536, DIPK1C, TMX4, SPOCK2, ANHX, ZNF444P1, CILP, STAR, ZPBP, ANKRD63, DCAF4L1, MAGEB4, DCAF12L2, DPEP3, PIWIL2,
CSDC2, DAZL, ZNF516, PHF7, ADAD1, GPC5, LELP1, NUDT10, MS4A3, AHSP, LYZL1, PRSS57, CTSG, MPO, ELANE, PRTN3, CLC, HBD, JCAD, SOST, PRG2, PRG3, MMP8, FAM133A, EPX,
AZU1, GSC2, PLCD1, TAF7L, LYZL6, REG3G, MED15P4, IFITM5, CHAD, CPNE5, TRIM71, GAS7, AFF2, CLDN11, FBXO47, HBM, ENG, BPI, SPO11, ALAS2, FBXO21, SORT1, ZNF711, SP7, APOE,
CLU, HBA1, HBA2, CEBPE, PHEX, GATM, IGLV5-37, GSTA2, RNASE3, PLK5, WNK3, COL11A2, IGHV3-53, NEUROD6, HCN4, OBSL1, CYP26B1, PLAAT5, IGHV3-43, OMD, DOK5, IGHV3-71, DMP1, KRTAP22-1, CITED1,
IGHV3-54, FAM20A, PPP1R2C, CD300LG, AARD, AC099799.1, CTD-2085J24.5, ZBTB7C, CST3, H2AC2P, PLPP7, SLC7A4, CMTM2, PTCH1, ENPP2, PGLYRP1, KCNK13, RP11-143H17.1, AL050303.12, WIF1, CXorf51B, RNASE2, RFC5P1, IGLV4-60, PRSS35,
PAK6, IGHV6-1, IGHV1-58, NR6A1, IGLVIV-65, IGHV1-69-2, RASSF2, DLK1, KIF2B, IGKV2D-24, SLC27A6, IGHV1-67, LL0XNC01-16G2.1, ELOBP3, IRX6, CLEC11A, ASIC5, PGK2, IGSF11, NOVA2, RP5-862P8.2, IGHV1OR15-4, RP11-361C13.1, RP11-1166P10.8, IGKV3-15,
MEPE, GAS6, ADAMTS10, PDGFD, LRP4, COX6A2, TRPS1, IGLJ3, IGHV1-2, MCF2, PSAPL1, CFTRP2, CYCSP53, AMH, SMIM10, RP11-151M7.1, SEMA6C, IGKV2D-40, FOXO4, SLC30A3, LAMA2, PHOSPHO1, C19orf84, TSPY17P, TMEM119,
TCP11, IGLL1, KIF26A, IGHV3-21, MYL4, KCTD12, CT47B1, RP11-1212A22.1, SOX1, TPST2, TDRD12, ENTHD1, IGHV1-46, AC008984.6, PDGFRA, AQP5, RP11-294C11.5, PLP1, RP11-415H23.4, MPC1L, CH17-212P11.5, POM121L12, SCN9A, MAMLD1, DUSP15

Transcription factor: SOX3 (SRY-box transcription factor 3)
